microRNA set: Rtl1
Species: Mus musculus
Database: miEAA, miRTarBase mature

microRNAs (8):
mmu-miR-127-3p mmu-miR-136-5p mmu-miR-23b-3p mmu-miR-431-5p mmu-miR-433-3p mmu-miR-433-5p mmu-miR-434-3p mmu-miR-434-5p
